Organism: Candida albicans SC5314
Source: Candida Genome Database phenotype annotations

Genes whose perturbation gives this phenotype (2):
- IRE1 (bifunctional endoribonuclease/protein kinase): null, homozygous diploid, classical genetics PMID:38989983
- HAC1 (transcription factor): null, homozygous diploid, classical genetics PMID:38989983

Phenotype: resistance to chemicals: decreased (CAR-8)
Parent terms: is a resistance to chemicals: decreased
